Organism: Rattus norvegicus
Source: Rat Genome Database disease ontology annotations
Evidence codes: ISO sequence orthology; ISS sequence or structural similarity

Genes annotated directly (2):
- Myo5b (myosin Vb): ISO from CTD; ISO from OMIM; ISO from ClinVar PMID:16199547; 1 more
- Cdc42 (cell division cycle 42): ISS from MouseDO

Further genes annotated to more specific terms (1):
Stx3

Disease: microvillus inclusion disease
A congenital diarrhea characterized by onset of intractable life-threatening watery diarrhea during infancy, lack of microvilli on the surface of enterocytes and occurrence of intracellular vacuolar structures containing microvilli that has material basis in homozygous or compound heterozygous mutation in the MYO5B gene on chromosome 18q21.
Identifier: DOID:0060775
Synonyms: congenital familial protracted diarrhea with enterocyte brush-border abnormalities; congenital microvillous atrophy; congenital microvillus atrophy; Davidson disease; DIAR2; diarrhea 2 with microvillus atrophy
Parent terms: is a autosomal recessive disease; is a congenital diarrhea; is a glycoproteinosis; is a Malabsorption Syndromes
Child terms with annotated genes: Retinal Dystrophy and Microvillus Inclusion Disease (1)
